PMC4015472 F2
Homo sapiens, Enrichr library PFOCR Pathways 2023

Study: PMC4015472
Set type: genes read from a pathway figure of a published paper
Resource: https://pfocr.wikipathways.org/

Genes (18):
TAB1, IFNAR1, TLR8, IRAK4, TLR4, IRF9, IRF3, IRF7, MYH7B, STAT2, TLR7, MYD88, TRAF6, IRAK1, MYH7, TYK2, JAK1, TAB2
